mitochondrial short-chain Enoyl-Coa hydratase 1 deficiency
Homo sapiens, GenCC gene-disease validity submissions

Identifier: MONDO:0014563

Genes (1):
- ECHS1 (enoyl-CoA hydratase, short chain 1): moderate (autosomal recessive, Ambry Genetics); strong (autosomal recessive, Ambry Genetics); definitive (autosomal recessive, ClinGen) PMID:8012501 PMID:25125611; strong (autosomal recessive, Genomics England PanelApp); 4 more
